# second segment of antenna

Organism: Drosophila melanogaster
Source: FlyBase phenotype annotations (phenotypic class, or the anatomical structure affected)

Second segment of the antenna located ventrolaterally to the first segment. It is larger than the first segment and somewhat swollen. It has on average 25 bristles of various sizes. The Johnston's organ is contained in this segment.

Genes whose perturbation gives this phenotype (8):
- en (engrailed): en<1> (posterior) PMID:6413277
- pb (proboscipedia): pb<hs.PB> PMID:7882980
- obk (obake): obk<1> (increased number) PMID:11806638
- Abd-B (Abdominal B): Abd-B<unspecified> (cell autonomous, ectopic, somatic clone) PMID:11152632
- Lim1 (LIM homeobox 1): Lim1<E9> (somatic clone - tissue specific) PMID:38957438
- Dll (Distal-less): Dll<17> (somatic clone) PMID:9303541
- hth (homothorax): hth<P1-K6-1> (somatic clone) PMID:9450936
- Antp (Antennapedia): Antp<hs.PHTA> PMID:9449463; Antp<hs.PHTA> (heat sensitive) PMID:1684334

Further genes annotated to more specific terms (22):
CAP, tilB, Cad99C, ato, Rh6, Cby, pinta, mir-279, Rcd4, rdhB, DCX-EMAP, Dnaaf4, eys, Eb1, santa-maria, Cep89, btv, Dnai2, ninaG, Ubr3, Pdh, twy

Identifier: FBbt:00004514
Synonyms: antennal segment 2; pedicel
Parent terms: is a segment of antenna
Child terms with annotated genes: antennal segment 2 sense organ (22)
